Organism: Rattus norvegicus
Source: Rat Genome Database disease ontology annotations
Evidence codes: ISO sequence orthology

Genes annotated directly (1):
- Tcf4 (transcription factor 4): ISO from CTD; ISO from OMIM; ISO from ClinVar PMID:12848929

Disease: Corneal Dystrophy, Fuchs Endothelial, 3
Identifier: DOID:9008049
Synonyms: CORNEAL DYSTROPHY, FUCHS ENDOTHELIAL, LATE-ONSET; FCD2 LOCUS; FECD3
Parent terms: is a Fuchs' endothelial dystrophy
